# UDP-alpha-D-glucose metabolic process

Organism: Mus musculus
Source: Gene Ontology annotations
Aspect: biological process
Evidence codes: IBA biological aspect of ancestor; IEA electronic annotation; IMP mutant phenotype; ISO sequence orthology; ISS sequence or structural similarity

The chemical reactions and pathways involving UDP-alpha-D-glucose, a substance composed of alpha-D-glucose in glycosidic linkage with uridine diphosphate.

Genes annotated directly (3):
- Entpd5 (ectonucleoside triphosphate diphosphohydrolase 5): acts upstream of positive effect, IMP PMID:21074248
- Galt (galactose-1-phosphate uridyl transferase): involved in, ISS; ISO
- Ugp2 (UDP-glucose pyrophosphorylase 2): involved in, IEA; IBA; ISO

Further genes annotated to more specific terms (2):
Uggt1, Uggt2

Identifier: GO:0006011
Synonyms: UDP-glucose metabolism
Parent terms: is a nucleotide-sugar metabolic process
Child terms with annotated genes: UDP-glucosylation (2)
